Organism: Dictyostelium discoideum
Source: Gene Ontology annotations
Aspect: molecular function
Evidence codes: IBA biological aspect of ancestor; IEA electronic annotation

Genes annotated directly (1):
- auh: enables, IEA; IBA

GO term: methylglutaconyl-CoA hydratase activity
Catalysis of the reaction: (S)-3-hydroxy-3-methylglutaryl-CoA = trans-3-methylglutaconyl-CoA + H2O.
Identifier: GO:0004490
Parent terms: is a hydro-lyase activity
